Organism: Homo sapiens
Source: Harmonizome dataset Sanger Dependency Map Cancer Cell Line Proteomics
Set type: cell line
Association: gene-cell line associations by differential expression of genes across cell lines
Measurement: protein expression by mass spectrometry

Higher abundance (97):
- KIAA0586 (KIAA0586)
- CSTF3 (cleavage stimulation factor subunit 3)
- U2SURP (U2 snRNP associated SURP domain containing)
- SDSL (serine dehydratase like)
- FABP5P11 (fatty acid binding protein 5 pseudogene 11)
- KRT13 (keratin 13)
- UBR7 (ubiquitin protein ligase E3 component n-recognin 7)
- SART1 (spliceosome associated factor 1, recruiter of U4/U6.U5 tri-snRNP)
- CPSF1 (cleavage and polyadenylation specific factor 1)
- SNRNP200 (small nuclear ribonucleoprotein U5 subunit 200)
- NCOA5 (nuclear receptor coactivator 5)
- SNRNP40 (small nuclear ribonucleoprotein U5 subunit 40)
- MTERF4 (mitochondrial transcription termination factor 4)
- DKC1 (dyskerin pseudouridine synthase 1)
- SNRPB2 (small nuclear ribonucleoprotein polypeptide B2)
- NSL1 (NSL1 component of MIS12 kinetochore complex)
- SNRPD1 (small nuclear ribonucleoprotein D1 polypeptide)
- STAG2 (STAG2 cohesin complex component)
- SRSF10 (serine and arginine rich splicing factor 10)
- HSPA13 (heat shock protein family A (Hsp70) member 13)
- MKKS (MKKS centrosomal shuttling protein)
- SNRPA (small nuclear ribonucleoprotein polypeptide A)
- TRAPPC4 (trafficking protein particle complex subunit 4)
- ATAD5 (ATPase family AAA domain containing 5)
- SF3B1 (splicing factor 3b subunit 1)
- MYBBP1A (MYB binding protein 1a)
- SF3B2 (splicing factor 3b subunit 2)
- RNF223 (ring finger protein 223)
- GAR1 (GAR1 ribonucleoprotein)
- AKT1S1 (AKT1 substrate 1)
- FBL (fibrillarin rRNA 2'-O-methyltransferase)
- SEC24A (SEC24 homolog A, COPII component)
- CCDC81 (coiled-coil domain containing 81)
- PRPF8 (pre-mRNA processing factor 8)
- PRKAR2B (protein kinase cAMP-dependent type II regulatory subunit beta)
- MAD2L1 (mitotic arrest deficient 2 like 1)
- PHF5A (PHD finger protein 5A)
- CRNKL1 (crooked neck pre-mRNA splicing factor 1)
- CHERP (calcium homeostasis endoplasmic reticulum protein)
- MFAP1 (microfibril associated protein 1)
- RBM14 (RNA binding motif protein 14)
- SF3B3 (splicing factor 3b subunit 3)
- RNPS1 (RNA binding protein with serine rich domain 1)
- EFTUD2 (elongation factor Tu GTP binding domain containing 2)
- CGGBP1 (CGG triplet repeat binding protein 1)
- MRPS2 (mitochondrial ribosomal protein S2)
- EIF4A3 (eukaryotic translation initiation factor 4A3)
- AGL (amylo-alpha-1,6-glucosidase and 4-alpha-glucanotransferase)
- SYMPK (symplekin scaffold protein)
- RBM10 (RNA binding motif protein 10)
- ZNF462 (zinc finger protein 462)
- PLRG1 (pleiotropic regulator 1)
- CTDSPL2 (CTD small phosphatase like 2)
- MTO1 (mitochondrial tRNA translation optimization 1)
- NAT10 (N-acetyltransferase 10)
- RBM15 (RNA binding motif protein 15)
- SCAF11 (SR-related CTD associated factor 11)
- DAZAP1 (DAZ associated protein 1)
- SNRPD2 (small nuclear ribonucleoprotein D2 polypeptide)
- CPT1A (carnitine palmitoyltransferase 1A)
- PMPCB (peptidase, mitochondrial processing subunit beta)
- PRPF19 (pre-mRNA processing factor 19)
- XRN2 (5'-3' exoribonuclease 2)
- RCC1 (regulator of chromosome condensation 1)
- UBN2 (ubinuclein 2)
- CPSF3 (cleavage and polyadenylation specific factor 3)
- HNRNPA1 (heterogeneous nuclear ribonucleoprotein A1)
- SNRNP70 (small nuclear ribonucleoprotein U1 subunit 70)
- SF3B4 (splicing factor 3b subunit 4)
- PRPF6 (pre-mRNA processing factor 6)
- NOP58 (NOP58 ribonucleoprotein)
- CDC5L (cell division cycle 5 like)
- KDM2A (lysine demethylase 2A)
- SNRPA1 (small nuclear ribonucleoprotein polypeptide A')
- MSK32
- NUP133 (nucleoporin 133)
- THOC6 (THO complex subunit 6)
- ZMAT2 (zinc finger matrin-type 2)
- PRPF40A (pre-mRNA processing factor 40A)
- TRA2B (transformer 2 beta homolog)
- ZNF281 (zinc finger protein 281)
- NOP56 (NOP56 ribonucleoprotein)
- DDX60 (DExD/H-box helicase 60)
- SPIN1 (spindlin 1)
- TMEM201 (transmembrane protein 201)
- PMPCA (peptidase, mitochondrial processing subunit alpha)
- DDX27 (DEAD-box helicase 27)
- QSOX2 (quiescin sulfhydryl oxidase 2)
- DHX9 (DExH-box helicase 9)
- ISCA1 (iron-sulfur cluster assembly 1)
- ARMC10 (armadillo repeat containing 10)
- RIF1 (replication timing regulatory factor 1)
- NHP2 (NHP2 ribonucleoprotein)
- CAPN7 (calpain 7)
- XAB2 (XPA binding protein 2)
- HNRNPUL1 (heterogeneous nuclear ribonucleoprotein U like 1)
- SNRPD3 (small nuclear ribonucleoprotein D3 polypeptide)

Lower abundance (98):
- NOL3 (nucleolar protein 3)
- RAB3GAP1 (RAB3 GTPase activating protein catalytic subunit 1)
- POP4 (POP4 ribonuclease P/MRP subunit)
- TLN1 (talin 1)
- COG7 (component of oligomeric golgi complex 7)
- POLR3E (RNA polymerase III subunit E)
- NACA2 (nascent polypeptide associated complex subunit alpha 2)
- RABGAP1 (RAB GTPase activating protein 1)
- PLEKHA7 (pleckstrin homology domain containing A7)
- ZW10 (zw10 kinetochore protein)
- TRAPPC8 (trafficking protein particle complex subunit 8)
- AFG2A (AAA ATPase AFG2A)
- ROCK2 (Rho associated coiled-coil containing protein kinase 2)
- ASPSCR1 (ASPSCR1 tether for SLC2A4, UBX domain containing)
- GTPBP8 (GTP binding protein 8)
- APEH (acylaminoacyl-peptide hydrolase)
- CHMP5 (charged multivesicular body protein 5)
- DRAP1 (DR1 associated protein 1)
- ACAA2 (acetyl-CoA acyltransferase 2)
- YRDC (yrdC N6-threonylcarbamoyltransferase domain containing)
- CTDP1 (CTD phosphatase 1)
- MCM10 (minichromosome maintenance 10 replication initiation factor)
- MEST (mesoderm specific transcript)
- MICU1 (mitochondrial calcium uptake 1)
- TCEA1 (transcription elongation factor A1)
- MAPK3 (mitogen-activated protein kinase 3)
- CLIC4 (CLIC family member 4)
- CEBPE (CCAAT enhancer binding protein epsilon)
- LOC100129924
- CUTA (cutA divalent cation tolerance homolog)
- PRKCI (protein kinase C iota)
- DCTN6 (dynactin subunit 6)
- EIF4G2 (eukaryotic translation initiation factor 4 gamma 2)
- MAP4 (microtubule associated protein 4)
- GIGYF2 (GRB10 interacting GYF protein 2)
- ADGRF1 (adhesion G protein-coupled receptor F1)
- SEC24C (SEC24 homolog C, COPII component)
- HDAC2 (histone deacetylase 2)
- SUPT4H1 (SPT4 homolog, DSIF elongation factor subunit)
- NEK9 (NIMA related kinase 9)
- ANAPC10 (anaphase promoting complex subunit 10)
- CDC42BPB (CDC42 binding protein kinase beta)
- EFCAB5 (EF-hand calcium binding domain 5)
- PAPOLA (poly(A) polymerase alpha)
- CDK5 (cyclin dependent kinase 5)
- UBE2D3 (ubiquitin conjugating enzyme E2 D3)
- CDC50B (cell division cycle 50 P4-ATPase accessory subunit B)
- PLAA (phospholipase A2 activating protein)
- RAP1GDS1 (Rap1 GTPase-GDP dissociation stimulator 1)
- LOC105371474
- MTAP (methylthioadenosine phosphorylase)
- MKRN2 (makorin ring finger protein 2)
- SNX1 (sorting nexin 1)
- LSM14A (LSM14A mRNA processing body assembly factor)
- ZFAND1 (zinc finger AN1-type containing 1)
- TXLNG (taxilin gamma)
- EXOC7 (exocyst complex component 7)
- COPE (coat protein complex I subunit epsilon)
- COPZ1 (coat protein complex I subunit zeta 1)
- SRP72 (signal recognition particle 72)
- SNX12 (sorting nexin 12)
- RABGGTB (Rab geranylgeranyltransferase subunit beta)
- ADSL (adenylosuccinate lyase)
- EPN1 (epsin 1)
- DCPS (decapping enzyme, scavenger)
- MRPS6 (mitochondrial ribosomal protein S6)
- PMM2 (phosphomannomutase 2)
- UBAP2L (ubiquitin associated protein 2 like)
- NUBP1 (NUBP iron-sulfur cluster assembly factor 1, cytosolic)
- CCDC93 (CCC complex scaffolding subunit CCDC93)
- REPS1 (RALBP1 associated Eps domain containing 1)
- CNOT3 (CCR4-NOT transcription complex subunit 3)
- TYMS (thymidylate synthetase)
- TAOK3 (TAO kinase 3)
- SCML2 (Scm polycomb group protein like 2)
- IFI44L (interferon induced protein 44 like)
- DCTN2 (dynactin subunit 2)
- HSPA4L (heat shock protein family A (Hsp70) member 4 like)
- RNF5 (ring finger protein 5)
- BZW1 (basic leucine zipper and W2 domains 1)
- KRT73 (keratin 73)
- TMPRSS4 (transmembrane serine protease 4)
- HMGN3-AS1 (HMGN3 antisense RNA 1)
- COMMD9 (COMM domain containing 9)
- PRKRA (protein activator of interferon induced protein kinase EIF2AK2)
- NR2F6 (nuclear receptor subfamily 2 group F member 6)
- PNO1 (partner of NOB1 homolog)
- SRXN1 (sulfiredoxin 1)
- PAIP1 (poly(A) binding protein interacting protein 1)
- PRPF39 (pre-mRNA processing factor 39)
- DYNC1I2 (dynein cytoplasmic 1 intermediate chain 2)
- AMOT (angiomotin)
- AIMP1 (aminoacyl tRNA synthetase complex interacting multifunctional protein 1)
- ATP6V1H (ATPase H+ transporting V1 subunit H)
- AP1M1 (adaptor related protein complex 1 subunit mu 1)
- MEAF6 (MYST/Esa1 associated factor 6)
- NIF3L1 (NGG1 interacting factor 3 like 1)
- ZNF428 (zinc finger protein 428)

Set: PE-CA-PJ15
cell line derived from Oral Cavity Carcinoma Tumour (Cell Model Passports, SIDM00473)
Link: https://cellmodelpassports.sanger.ac.uk/passports/SIDM00473
